# Retrograde endocannabinoid signaling

Organism: Homo sapiens
Source: miEAA, miRPathDB KEGG mature

microRNAs (9):
hsa-miR-1268b, hsa-miR-208b-3p, hsa-miR-585-3p, hsa-miR-668-3p, hsa-miR-6731-3p, hsa-miR-6816-3p, hsa-miR-6821-5p, hsa-miR-892b, hsa-miR-9-3p
